# Sapovirus Hu/G1/BE-HPI01/DE/2012 excised_polyprotein 1..1719

Organism: Homo sapiens
Source: Enrichr library Virus-Host PPI P-HIPSTer 2020
Set type: human proteins that interact, or are predicted to interact, with a virus or viral protein
Resource: http://phipster.org/

Genes (39):
- APP (amyloid beta precursor protein)
- ARRB2 (arrestin beta 2)
- ATM (ATM serine/threonine kinase)
- BRCA1 (BRCA1 DNA repair associated)
- CDK2 (cyclin dependent kinase 2)
- CTNNB1 (catenin beta 1)
- DYNLL1 (dynein light chain LC8-type 1)
- EP300 (EP300 lysine acetyltransferase)
- ESR1 (estrogen receptor 1)
- GRB2 (growth factor receptor bound protein 2)
- ITGA4 (integrin subunit alpha 4)
- MAP3K2 (mitogen-activated protein kinase kinase kinase 2)
- MCM5 (minichromosome maintenance complex component 5)
- MDM2 (MDM2 proto-oncogene)
- PAICS (phosphoribosylaminoimidazole carboxylase and phosphoribosylaminoimidazolesuccinocarboxamide synthase)
- PLS3 (plastin 3)
- PSMC1 (proteasome 26S subunit, ATPase 1)
- PSMC4 (proteasome 26S subunit, ATPase 4)
- PSMD1 (proteasome 26S subunit, non-ATPase 1)
- PSMD4 (proteasome 26S subunit ubiquitin receptor, non-ATPase 4)
- RB1 (RB transcriptional corepressor 1)
- RBL1 (RB transcriptional corepressor like 1)
- RBL2 (RB transcriptional corepressor like 2)
- RUVBL1 (RuvB like AAA ATPase 1)
- SFN (stratifin)
- SRC (SRC proto-oncogene, non-receptor tyrosine kinase)
- STAT1 (signal transducer and activator of transcription 1)
- STAT3 (signal transducer and activator of transcription 3)
- TERF1 (telomeric repeat binding factor 1)
- TERF2 (telomeric repeat binding factor 2)
- TK1 (thymidine kinase 1)
- VARS1 (valyl-tRNA synthetase 1)
- VCP (valosin containing protein)
- YWHAB (tyrosine 3-monooxygenase/tryptophan 5-monooxygenase activation protein beta)
- YWHAE (tyrosine 3-monooxygenase/tryptophan 5-monooxygenase activation protein epsilon)
- YWHAG (tyrosine 3-monooxygenase/tryptophan 5-monooxygenase activation protein gamma)
- YWHAH (tyrosine 3-monooxygenase/tryptophan 5-monooxygenase activation protein eta)
- YWHAQ (tyrosine 3-monooxygenase/tryptophan 5-monooxygenase activation protein theta)
- YWHAZ (tyrosine 3-monooxygenase/tryptophan 5-monooxygenase activation protein zeta)
